Compound: pemigatinib
Species: Homo sapiens
Database: Probes & Drugs

Targets (4):
- FGFR3 (fibroblast growth factor receptor 3): inhibitor; biochemical pActivity 7.0; cellular pActivity 8.77
- FGFR1 (fibroblast growth factor receptor 1): inhibitor; biochemical pActivity 7.0
- FGFR4 (fibroblast growth factor receptor 4): inhibitor; biochemical pActivity 7.52
- FGFR2 (fibroblast growth factor receptor 2): inhibitor; biochemical pActivity 7.0; cellular pActivity 9.4; drug target
